BTF3
Homo sapiens, Enrichr library huMAP

Set type: proteins that physically interact with the named protein or belong to its complex
Resource: http://proteincomplexes.org/

Genes (31):
- RPL23A (ribosomal protein L23a)
- RPL6 (ribosomal protein L6)
- RPS8 (ribosomal protein S8)
- HSP90AB1 (heat shock protein 90 alpha family class B member 1)
- YBX1 (Y-box binding protein 1)
- RPL34 (ribosomal protein L34)
- RPS15A (ribosomal protein S15a)
- CANX (calnexin)
- RPL10 (ribosomal protein L10)
- RPL21 (ribosomal protein L21)
- RPS3 (ribosomal protein S3)
- ATP5F1A (ATP synthase F1 subunit alpha)
- ATP5PO (ATP synthase peripheral stalk subunit OSCP)
- RPS5 (ribosomal protein S5)
- RPL7 (ribosomal protein L7)
- RPL30 (ribosomal protein L30)
- G3BP2 (G3BP stress granule assembly factor 2)
- RPS20 (ribosomal protein S20)
- DLST (dihydrolipoamide S-succinyltransferase)
- RPL39 (ribosomal protein L39)
- RPS3A (ribosomal protein S3A)
- RPL13 (ribosomal protein L13)
- RPLP2 (ribosomal protein lateral stalk subunit P2)
- G3BP1 (G3BP stress granule assembly factor 1)
- RPS25 (ribosomal protein S25)
- RPL10A (ribosomal protein L10a)
- RPS27A (ribosomal protein S27a)
- RPL14 (ribosomal protein L14)
- RPS9 (ribosomal protein S9)
- RPL12 (ribosomal protein L12)
- HNRNPU (heterogeneous nuclear ribonucleoprotein U)
